Organism: Danio rerio
Source: Alliance of Genome Resources disease annotations
Evidence codes: IEA electronic annotation

Associated genes (2):
- abca4b (ATP binding cassette subfamily A member 4b): implicated via orthology, IEA based on ABCA4 (Hsa)
- abca4a (ATP binding cassette subfamily A member 4a): implicated via orthology, IEA based on ABCA4 (Hsa)

Disease: Stargardt disease 1
A stargardt disease that is characterized by juvenile-onset macular dystrophy with rapid central visual impairment, progressive bilateral atrophy of the foveal retinal pigment epithelium, and the frequent appearance of yellowish flecks, defined as lipofuscin deposits, around the macula and/or in the central and near-peripheral areas of the retina and has material basis in homozygous or compound heterozygous mutation in the ABCA4 gene on chromosome 1p22.
Identifier: DOID:0061241
Synonyms: Macular dystrophy with flecks type 1; SEVERE EARLY-CHILDHOOD-ONSET RETINAL DYSTROPHY; Stargardt disease, recessive; STGD1
Parent terms: is a autosomal recessive disease; is a Stargardt disease; is a Retinal Dystrophy, Early Onset Severe
